cadmium ion transmembrane transporter activity
Gallus gallus, Gene Ontology annotations

Enables the transfer of cadmium (Cd) ions from one side of a membrane to the other.

Identifier: GO:0015086
Parent terms: is a transition metal ion transmembrane transporter activity
Aspect: molecular function
Evidence codes: IEA electronic annotation; IGI genetic interaction

Genes annotated directly (2):
- SLC11A1 (solute carrier family 11 member 1): enables, IGI with UniProtKB:P38356 PMID:17932044
- SLC11A2 (solute carrier family 11 member 2): enables, IEA
